Xerospermophilus spilosoma: curated Gene Ontology annotations
Source: UniProt-GOA
Evidence codes: ISS sequence or structural similarity

mitochondrial inner membrane (cellular component, GO:0005743)
- MT-CYB (Cytochrome b): located in, ISS
